Organism: Gallus gallus
Source: Gene Ontology annotations
Aspect: molecular function
Evidence codes: IBA biological aspect of ancestor; IEA electronic annotation

Genes annotated directly (3):
- ABHD11 (abhydrolase domain containing 11): enables, IBA
- ABHD4 (abhydrolase domain containing 4): enables, IBA
- ABHD8 (abhydrolase domain containing 8): enables, IBA

Genes annotated directly: enables, IEA (17):
A0A8V0ZH30, AADAC, AADACL3B, AADACL3C, AADACL4A, AADACL4B, LIPC, LIPG, LIPH, LIPI, LOC121106479, LOC771362, LPL, NCEH1, PLA1A, PNLIPRP1, PNLIPRP3

Further genes annotated to more specific terms (96):
A0A8V0WZV8 A0A8V0X5B8 A0A8V0ZHX9 A0A8V0ZLT6 A0A8V1A6N8 A0A8V1ANK8 AARS2 AARSD1 ABHD1 ABHD10 ABHD12 ABHD12B ABHD2 ABHD3 ABHD6 ACHE ADPRHL2 ALDH2 AOAH APMAP ASPG BCHE BPHL CEL CES1L1
CES1L2 DAGLA DAGLB DDHD2 DPH7 DTD1 DTD2 ENPP2 GDE1 H6PD HRASLS IARS IARS2 LARS LARS2 LCAT LDAH LIPA LIPE LOC107049913 LOC415787 LOC423226 LOC423229 LOC428870 LOC771552
LOC771560 LYPLA1 LYPLA2 MGLL MRPL58 NDST1 NDST2 NDST3 NOTUM OARD1 OC90 PAFAH1B2 PAFAH2 PGLS PLA2G10 PLA2G10L PLA2G12A PLA2G12B PLA2G15 PLA2G2A PLA2G2E PLA2G4A PLA2G4B PLA2G4EL2 PLA2G4EL6
PLA2G4F PLA2G5 PLA2G6 PLA2G7 PLB1 PNPLA2 PNPLA3 PNPLA4 PNPLA6 PNPLA7 PON1 PPME1 PRDX6 PROCA1 PRORSD1P PTRH2 PTRHD1 RGN RGNL RPE65 TNFAIP6

GO term: carboxylic ester hydrolase activity
Catalysis of the hydrolysis of a carboxylic ester bond.
Identifier: GO:0052689
Parent terms: is a hydrolase activity, acting on ester bonds
Child terms with annotated genes: aminoacyl-tRNA deacylase activity (10); 1-alkyl-2-acetylglycerophosphocholine esterase activity (6); peptidyl-tRNA hydrolase activity (3); arylesterase activity (2); cholinesterase activity (3); gluconolactonase activity (2); A2-type glycerophospholipase activity (32); sterol ester esterase activity (5); triacylglycerol lipase activity (15); 6-phosphogluconolactonase activity (2); short-chain carboxylesterase activity (5); lactonohydrolase activity (1); monoacylglycerol lipase activity (10); acetylalkylglycerol acetylhydrolase activity (1); alpha-amino-acid esterase activity (1); galactolipase activity (1); retinyl-palmitate esterase activity (4); acyloxyacyl hydrolase activity (1); protein methylesterase activity (1); all-trans-retinyl-ester hydrolase, 11-cis retinol forming activity (1); O-acetyl-ADP-ribose deacetylase activity (2); diphthine methylesterase activity (1); heparan sulfate N-deacetylase activity (3); mycophenolic acid acyl-glucuronide esterase activity (1); carboxylesterase activity (9); A1-type glycerophospholipase activity (22); palmitoleyl hydrolase activity (1)
